Organism: Homo sapiens
Source: Enrichr library Rummagene transcription factors
Set type: gene sets mined from supplementary tables of open-access papers
Resource: https://rummagene.com/

Genes (50):
ALS2CL, ATRIP, CAMP, CCDC12, CCDC51, CCR1, CCR2, CCR3, CCR5, CCR9, CCRL2, CDCP1, CLEC3B, COL7A1, CXCR6, DHX30, ELP6, EXOSC7, FAM240A, FBXW12, FYCO1, KIAA1143, KIF15, KIF9, KLHL18,
LARS2, LIMD1, LRRC2, LTF, LZTFL1, MAP4, NBEAL2, NME6, PFKFB4, PLXNB1, PRSS50, PTH1R, PTPN23, SACM1L, SCAP, SETD2, SHISA5, SLC6A20, SMARCC1, TGM4, TMEM158, UCN2, UQCRC1, XCR1, ZDHHC3

Gene list: PMC7825356-8844261.f3.docx-163-ZNF501 ZNF501
Study: PMC7825356
